cell motility (GO:0048870)
Homo sapiens, miEAA, GO Annotations indirect mature

microRNAs (809):
hsa-let-7a-5p hsa-let-7b-5p hsa-let-7c-5p hsa-let-7d-5p hsa-let-7e-5p hsa-let-7f-5p hsa-let-7g-5p hsa-let-7i-3p hsa-miR-1-3p hsa-miR-100-3p hsa-miR-100-5p hsa-miR-101-3p hsa-miR-101-5p hsa-miR-103a-3p hsa-miR-105-5p hsa-miR-106a-3p hsa-miR-106a-5p hsa-miR-106b-3p hsa-miR-106b-5p hsa-miR-107 hsa-miR-10a-5p hsa-miR-10b-5p hsa-miR-1178-3p hsa-miR-1178-5p hsa-miR-1182
hsa-miR-1184 hsa-miR-1185-5p hsa-miR-1197 hsa-miR-1200 hsa-miR-1202 hsa-miR-1205 hsa-miR-1207-5p hsa-miR-122-5p hsa-miR-1226-3p hsa-miR-1227-5p hsa-miR-1228-3p hsa-miR-1229-5p hsa-miR-122b-3p hsa-miR-1233-5p hsa-miR-124-3p hsa-miR-1245b-3p hsa-miR-1247-3p hsa-miR-1250-3p hsa-miR-1255a hsa-miR-1255b-5p hsa-miR-125a-3p hsa-miR-125a-5p hsa-miR-125b-5p hsa-miR-1265 hsa-miR-127-3p
hsa-miR-127-5p hsa-miR-1273h-5p hsa-miR-1275 hsa-miR-1276 hsa-miR-128-1-5p hsa-miR-128-2-5p hsa-miR-128-3p hsa-miR-1283 hsa-miR-1286 hsa-miR-1287-5p hsa-miR-129-5p hsa-miR-1295a hsa-miR-1296-3p hsa-miR-1297 hsa-miR-1301-3p hsa-miR-1301-5p hsa-miR-1303 hsa-miR-1307-3p hsa-miR-130a-3p hsa-miR-130a-5p hsa-miR-130b-3p hsa-miR-1323 hsa-miR-133a-3p hsa-miR-133a-5p hsa-miR-133b
hsa-miR-1343-3p hsa-miR-1343-5p hsa-miR-135a-5p hsa-miR-135b-5p hsa-miR-136-5p hsa-miR-138-5p hsa-miR-140-3p hsa-miR-140-5p hsa-miR-141-3p hsa-miR-142-3p hsa-miR-142-5p hsa-miR-143-3p hsa-miR-144-3p hsa-miR-145-5p hsa-miR-1468-3p hsa-miR-146a-5p hsa-miR-146b-5p hsa-miR-149-3p hsa-miR-149-5p hsa-miR-150-5p hsa-miR-152-3p hsa-miR-153-3p hsa-miR-155-3p hsa-miR-155-5p hsa-miR-1587
hsa-miR-15a-5p hsa-miR-15b-5p hsa-miR-16-1-3p hsa-miR-16-5p hsa-miR-17-3p hsa-miR-17-5p hsa-miR-181a-5p hsa-miR-181b-2-3p hsa-miR-181b-3p hsa-miR-181b-5p hsa-miR-181c-5p hsa-miR-181d-5p hsa-miR-182-5p hsa-miR-1825 hsa-miR-183-3p hsa-miR-184 hsa-miR-185-3p hsa-miR-185-5p hsa-miR-186-5p hsa-miR-18a-3p hsa-miR-18a-5p hsa-miR-1908-5p hsa-miR-1909-3p hsa-miR-190b-5p hsa-miR-191-3p
hsa-miR-1910-5p hsa-miR-1915-3p hsa-miR-192-3p hsa-miR-192-5p hsa-miR-193a-3p hsa-miR-193b-3p hsa-miR-194-3p hsa-miR-194-5p hsa-miR-195-5p hsa-miR-196a-5p hsa-miR-197-3p hsa-miR-197-5p hsa-miR-198 hsa-miR-199a-5p hsa-miR-19a-3p hsa-miR-19a-5p hsa-miR-19b-1-5p hsa-miR-19b-2-5p hsa-miR-19b-3p hsa-miR-200a-3p hsa-miR-200a-5p hsa-miR-200b-3p hsa-miR-200c-3p hsa-miR-200c-5p hsa-miR-202-5p
hsa-miR-203b-3p hsa-miR-203b-5p hsa-miR-204-3p hsa-miR-204-5p hsa-miR-205-5p hsa-miR-2052 hsa-miR-208a-3p hsa-miR-20a-3p hsa-miR-20a-5p hsa-miR-20b-5p hsa-miR-21-3p hsa-miR-21-5p hsa-miR-211-3p hsa-miR-2110 hsa-miR-2115-3p hsa-miR-2115-5p hsa-miR-214-3p hsa-miR-215-5p hsa-miR-216a-3p hsa-miR-216a-5p hsa-miR-216b-3p hsa-miR-217-5p hsa-miR-218-5p hsa-miR-22-3p hsa-miR-221-3p
hsa-miR-222-3p hsa-miR-224-5p hsa-miR-2276-3p hsa-miR-2276-5p hsa-miR-2392 hsa-miR-23a-3p hsa-miR-23a-5p hsa-miR-23b-3p hsa-miR-23b-5p hsa-miR-23c hsa-miR-24-3p hsa-miR-2467-3p hsa-miR-2467-5p hsa-miR-25-3p hsa-miR-25-5p hsa-miR-2681-5p hsa-miR-26a-1-3p hsa-miR-26a-2-3p hsa-miR-26a-5p hsa-miR-26b-5p hsa-miR-27a-3p hsa-miR-27b-3p hsa-miR-299-3p hsa-miR-299-5p hsa-miR-29a-3p
hsa-miR-29a-5p hsa-miR-29b-2-5p hsa-miR-29b-3p hsa-miR-29c-3p hsa-miR-300 hsa-miR-301a-3p hsa-miR-301a-5p hsa-miR-301b-3p hsa-miR-302a-3p hsa-miR-302b-3p hsa-miR-302b-5p hsa-miR-302c-3p hsa-miR-302c-5p hsa-miR-302d-3p hsa-miR-302d-5p hsa-miR-302e hsa-miR-3064-5p hsa-miR-3065-3p hsa-miR-30a-5p hsa-miR-30b-3p hsa-miR-30c-5p hsa-miR-31-5p hsa-miR-3119 hsa-miR-3130-3p hsa-miR-3132
hsa-miR-3133 hsa-miR-3136-5p hsa-miR-3138 hsa-miR-3144-3p hsa-miR-3147 hsa-miR-3148 hsa-miR-3150a-3p hsa-miR-3151-5p hsa-miR-3153 hsa-miR-3154 hsa-miR-3156-5p hsa-miR-3158-3p hsa-miR-3158-5p hsa-miR-3161 hsa-miR-3163 hsa-miR-3175 hsa-miR-3176 hsa-miR-3178 hsa-miR-3180 hsa-miR-3180-3p hsa-miR-3180-5p hsa-miR-3183 hsa-miR-3186-3p hsa-miR-3187-3p hsa-miR-3196
hsa-miR-32-5p hsa-miR-3201 hsa-miR-320a-3p hsa-miR-320b hsa-miR-320c hsa-miR-320d hsa-miR-324-5p hsa-miR-326 hsa-miR-329-3p hsa-miR-329-5p hsa-miR-335-5p hsa-miR-337-3p hsa-miR-338-3p hsa-miR-338-5p hsa-miR-33a-5p hsa-miR-33b-5p hsa-miR-340-5p hsa-miR-342-5p hsa-miR-346 hsa-miR-34a-3p hsa-miR-34a-5p hsa-miR-34c-5p hsa-miR-3529-3p hsa-miR-3529-5p hsa-miR-3605-5p
hsa-miR-361-5p hsa-miR-3611 hsa-miR-3612 hsa-miR-3613-3p hsa-miR-3619-5p hsa-miR-362-3p hsa-miR-3620-5p hsa-miR-3622b-5p hsa-miR-3652 hsa-miR-3658 hsa-miR-365a-3p hsa-miR-365b-3p hsa-miR-3660 hsa-miR-3663-3p hsa-miR-3665 hsa-miR-3670 hsa-miR-3671 hsa-miR-3675-5p hsa-miR-3678-3p hsa-miR-3679-5p hsa-miR-3680-3p hsa-miR-3681-3p hsa-miR-3685 hsa-miR-3686 hsa-miR-3689a-3p
hsa-miR-3689b-3p hsa-miR-3689c hsa-miR-3689d hsa-miR-369-3p hsa-miR-3691-3p hsa-miR-370-3p hsa-miR-370-5p hsa-miR-371a-5p hsa-miR-371b-5p hsa-miR-372-3p hsa-miR-372-5p hsa-miR-373-3p hsa-miR-373-5p hsa-miR-374a-3p hsa-miR-374a-5p hsa-miR-374b-3p hsa-miR-374b-5p hsa-miR-374c-5p hsa-miR-376a-5p hsa-miR-376c-3p hsa-miR-377-3p hsa-miR-378a-3p hsa-miR-379-5p hsa-miR-381-3p hsa-miR-382-3p
hsa-miR-382-5p hsa-miR-383-5p hsa-miR-384 hsa-miR-3912-3p hsa-miR-3919 hsa-miR-3927-3p hsa-miR-3934-5p hsa-miR-3942-3p hsa-miR-3972 hsa-miR-3973 hsa-miR-412-3p hsa-miR-424-5p hsa-miR-425-3p hsa-miR-425-5p hsa-miR-4252 hsa-miR-4253 hsa-miR-4255 hsa-miR-4260 hsa-miR-4262 hsa-miR-4265 hsa-miR-4267 hsa-miR-4270 hsa-miR-4271 hsa-miR-4272 hsa-miR-4277
hsa-miR-4279 hsa-miR-4282 hsa-miR-4283 hsa-miR-4284 hsa-miR-4288 hsa-miR-4289 hsa-miR-429 hsa-miR-4296 hsa-miR-4307 hsa-miR-4311 hsa-miR-4317 hsa-miR-432-3p hsa-miR-432-5p hsa-miR-4322 hsa-miR-4324 hsa-miR-4328 hsa-miR-433-5p hsa-miR-4420 hsa-miR-4425 hsa-miR-4429 hsa-miR-4430 hsa-miR-4435 hsa-miR-4436a hsa-miR-4439 hsa-miR-4441
hsa-miR-4446-3p hsa-miR-4460 hsa-miR-4462 hsa-miR-4464 hsa-miR-4465 hsa-miR-4467 hsa-miR-4477a hsa-miR-448 hsa-miR-4480 hsa-miR-4486 hsa-miR-4487 hsa-miR-4489 hsa-miR-4492 hsa-miR-4497 hsa-miR-4498 hsa-miR-449a hsa-miR-449b-5p hsa-miR-4505 hsa-miR-4509 hsa-miR-450a-2-3p hsa-miR-450b-5p hsa-miR-4510 hsa-miR-452-5p hsa-miR-4520-3p hsa-miR-4524a-5p
hsa-miR-4524b-5p hsa-miR-4525 hsa-miR-4526 hsa-miR-4530 hsa-miR-4533 hsa-miR-4537 hsa-miR-455-3p hsa-miR-4633-3p hsa-miR-4643 hsa-miR-4645-5p hsa-miR-4646-5p hsa-miR-4649-3p hsa-miR-4653-3p hsa-miR-4656 hsa-miR-466 hsa-miR-4662a-5p hsa-miR-4664-5p hsa-miR-4665-5p hsa-miR-4666a-3p hsa-miR-4666b hsa-miR-4667-5p hsa-miR-4668-5p hsa-miR-4671-5p hsa-miR-4673 hsa-miR-4675
hsa-miR-4676-3p hsa-miR-4681 hsa-miR-4685-5p hsa-miR-4691-5p hsa-miR-4693-3p hsa-miR-4698 hsa-miR-4699-3p hsa-miR-4699-5p hsa-miR-4700-5p hsa-miR-4701-5p hsa-miR-4705 hsa-miR-4706 hsa-miR-4707-5p hsa-miR-4708-3p hsa-miR-4712-3p hsa-miR-4720-3p hsa-miR-4721 hsa-miR-4722-5p hsa-miR-4723-3p hsa-miR-4723-5p hsa-miR-4725-3p hsa-miR-4727-3p hsa-miR-4728-5p hsa-miR-4731-5p hsa-miR-4736
hsa-miR-4740-3p hsa-miR-4741 hsa-miR-4742-5p hsa-miR-4743-5p hsa-miR-4744 hsa-miR-4747-5p hsa-miR-4748 hsa-miR-4749-5p hsa-miR-4752 hsa-miR-4755-5p hsa-miR-4762-5p hsa-miR-4763-3p hsa-miR-4767 hsa-miR-4768-3p hsa-miR-4770 hsa-miR-4772-3p hsa-miR-4776-3p hsa-miR-4779 hsa-miR-4787-5p hsa-miR-4789-3p hsa-miR-4791 hsa-miR-4793-3p hsa-miR-4800-5p hsa-miR-4804-5p hsa-miR-483-3p
hsa-miR-484 hsa-miR-485-3p hsa-miR-486-3p hsa-miR-486-5p hsa-miR-490-3p hsa-miR-492 hsa-miR-493-3p hsa-miR-493-5p hsa-miR-494-3p hsa-miR-494-5p hsa-miR-495-5p hsa-miR-497-5p hsa-miR-499a-5p hsa-miR-5000-3p hsa-miR-5001-5p hsa-miR-5002-3p hsa-miR-5002-5p hsa-miR-5003-5p hsa-miR-5006-3p hsa-miR-5006-5p hsa-miR-5008-5p hsa-miR-500a-3p hsa-miR-501-3p hsa-miR-5010-5p hsa-miR-5011-3p
hsa-miR-502-3p hsa-miR-503-5p hsa-miR-5047 hsa-miR-506-3p hsa-miR-507 hsa-miR-508-5p hsa-miR-5088-5p hsa-miR-510-5p hsa-miR-5100 hsa-miR-512-3p hsa-miR-515-5p hsa-miR-5187-5p hsa-miR-518c-3p hsa-miR-5195-3p hsa-miR-5196-5p hsa-miR-5197-5p hsa-miR-519a-3p hsa-miR-519c-3p hsa-miR-519d-3p hsa-miR-519d-5p hsa-miR-519e-5p hsa-miR-520a-3p hsa-miR-520a-5p hsa-miR-520b-3p hsa-miR-520c-3p
hsa-miR-520d-3p hsa-miR-520d-5p hsa-miR-520e-3p hsa-miR-520g-3p hsa-miR-520h hsa-miR-524-3p hsa-miR-524-5p hsa-miR-525-3p hsa-miR-525-5p hsa-miR-539-3p hsa-miR-539-5p hsa-miR-542-3p hsa-miR-543 hsa-miR-544a hsa-miR-544b hsa-miR-545-3p hsa-miR-548aa hsa-miR-548ac hsa-miR-548ae-3p hsa-miR-548ah-3p hsa-miR-548aj-3p hsa-miR-548am-3p hsa-miR-548ao-3p hsa-miR-548ao-5p hsa-miR-548ap-3p
hsa-miR-548aq-3p hsa-miR-548as-3p hsa-miR-548at-3p hsa-miR-548av-3p hsa-miR-548ax hsa-miR-548ay-3p hsa-miR-548bb-3p hsa-miR-548c-3p hsa-miR-548d-3p hsa-miR-548h-3p hsa-miR-548j-3p hsa-miR-548l hsa-miR-548n hsa-miR-548o-3p hsa-miR-548p hsa-miR-548s hsa-miR-548t-3p hsa-miR-548x-3p hsa-miR-548z hsa-miR-552-3p hsa-miR-553 hsa-miR-557 hsa-miR-5572 hsa-miR-558 hsa-miR-5580-5p
hsa-miR-5582-3p hsa-miR-5585-5p hsa-miR-5587-5p hsa-miR-564 hsa-miR-5681a hsa-miR-5692a hsa-miR-5692b hsa-miR-5692c hsa-miR-5694 hsa-miR-5695 hsa-miR-5697 hsa-miR-5698 hsa-miR-570-3p hsa-miR-5700 hsa-miR-5701 hsa-miR-5702 hsa-miR-574-3p hsa-miR-576-5p hsa-miR-5787 hsa-miR-580-3p hsa-miR-582-5p hsa-miR-583 hsa-miR-584-3p hsa-miR-586 hsa-miR-588
hsa-miR-590-3p hsa-miR-599 hsa-miR-603 hsa-miR-605-3p hsa-miR-605-5p hsa-miR-607 hsa-miR-6074 hsa-miR-6077 hsa-miR-6085 hsa-miR-6088 hsa-miR-6124 hsa-miR-6127 hsa-miR-6129 hsa-miR-6130 hsa-miR-6132 hsa-miR-6133 hsa-miR-6134 hsa-miR-615-3p hsa-miR-616-5p hsa-miR-623 hsa-miR-624-3p hsa-miR-626 hsa-miR-627-3p hsa-miR-632 hsa-miR-634
hsa-miR-638 hsa-miR-642a-5p hsa-miR-644a hsa-miR-646 hsa-miR-649 hsa-miR-6499-3p hsa-miR-650 hsa-miR-6500-5p hsa-miR-6501-3p hsa-miR-6502-5p hsa-miR-6504-3p hsa-miR-6504-5p hsa-miR-6505-5p hsa-miR-6507-3p hsa-miR-651-3p hsa-miR-6510-3p hsa-miR-6512-3p hsa-miR-6512-5p hsa-miR-6513-3p hsa-miR-6516-5p hsa-miR-652-3p hsa-miR-652-5p hsa-miR-653-3p hsa-miR-654-3p hsa-miR-655-3p
hsa-miR-659-3p hsa-miR-661 hsa-miR-663a hsa-miR-6718-5p hsa-miR-6720-5p hsa-miR-6721-5p hsa-miR-6722-3p hsa-miR-6722-5p hsa-miR-6731-3p hsa-miR-6731-5p hsa-miR-6733-5p hsa-miR-6736-3p hsa-miR-6738-3p hsa-miR-6739-5p hsa-miR-6742-3p hsa-miR-6746-3p hsa-miR-6750-3p hsa-miR-6751-5p hsa-miR-6752-5p hsa-miR-6754-5p hsa-miR-6757-5p hsa-miR-6760-3p hsa-miR-6760-5p hsa-miR-6762-5p hsa-miR-6763-5p
hsa-miR-6764-5p hsa-miR-6769b-3p hsa-miR-6770-5p hsa-miR-6772-5p hsa-miR-6777-3p hsa-miR-6778-5p hsa-miR-6779-5p hsa-miR-6780a-5p hsa-miR-6780b-5p hsa-miR-6781-5p hsa-miR-6783-3p hsa-miR-6784-3p hsa-miR-6785-5p hsa-miR-6787-5p hsa-miR-6792-3p hsa-miR-6792-5p hsa-miR-6793-3p hsa-miR-6793-5p hsa-miR-6795-3p hsa-miR-6796-3p hsa-miR-6799-5p hsa-miR-6801-5p hsa-miR-6802-3p hsa-miR-6803-5p hsa-miR-6804-3p
hsa-miR-6804-5p hsa-miR-6805-5p hsa-miR-6810-5p hsa-miR-6813-5p hsa-miR-6814-3p hsa-miR-6814-5p hsa-miR-6816-5p hsa-miR-6819-3p hsa-miR-6820-5p hsa-miR-6825-5p hsa-miR-6826-3p hsa-miR-6826-5p hsa-miR-6829-5p hsa-miR-6831-5p hsa-miR-6833-5p hsa-miR-6836-5p hsa-miR-6837-5p hsa-miR-6838-5p hsa-miR-6842-3p hsa-miR-6842-5p hsa-miR-6845-3p hsa-miR-6845-5p hsa-miR-6846-5p hsa-miR-6847-3p hsa-miR-6847-5p
hsa-miR-6848-5p hsa-miR-6849-3p hsa-miR-6851-5p hsa-miR-6852-5p hsa-miR-6853-5p hsa-miR-6857-5p hsa-miR-6861-5p hsa-miR-6862-3p hsa-miR-6862-5p hsa-miR-6870-3p hsa-miR-6870-5p hsa-miR-6872-3p hsa-miR-6872-5p hsa-miR-6873-5p hsa-miR-6874-5p hsa-miR-6876-3p hsa-miR-6877-3p hsa-miR-6877-5p hsa-miR-6882-3p hsa-miR-6882-5p hsa-miR-6883-5p hsa-miR-6887-3p hsa-miR-6888-3p hsa-miR-6890-3p hsa-miR-6892-3p
hsa-miR-6893-3p hsa-miR-7-1-3p hsa-miR-7-2-3p hsa-miR-7-5p hsa-miR-7106-5p hsa-miR-7109-5p hsa-miR-711 hsa-miR-7110-5p hsa-miR-7111-3p hsa-miR-7111-5p hsa-miR-7112-5p hsa-miR-7113-5p hsa-miR-7150 hsa-miR-7151-3p hsa-miR-7153-5p hsa-miR-7156-3p hsa-miR-7158-3p hsa-miR-7162-3p hsa-miR-718 hsa-miR-744-3p hsa-miR-744-5p hsa-miR-7515 hsa-miR-760 hsa-miR-761 hsa-miR-762
hsa-miR-766-3p hsa-miR-767-5p hsa-miR-7703 hsa-miR-7852-3p hsa-miR-7853-5p hsa-miR-7856-5p hsa-miR-8063 hsa-miR-8064 hsa-miR-8065 hsa-miR-8066 hsa-miR-8083 hsa-miR-8085 hsa-miR-8089 hsa-miR-8485 hsa-miR-885-5p hsa-miR-888-3p hsa-miR-889-5p hsa-miR-892c-3p hsa-miR-9-3p hsa-miR-9-5p hsa-miR-92a-1-5p hsa-miR-92a-3p hsa-miR-92b-3p hsa-miR-93-3p hsa-miR-93-5p
hsa-miR-936 hsa-miR-937-5p hsa-miR-939-3p hsa-miR-939-5p hsa-miR-940 hsa-miR-943 hsa-miR-9500 hsa-miR-98-5p hsa-miR-99a-5p
